GO term: 5'-adenylyl sulfate transmembrane transport
Species: Mus musculus
Database: Gene Ontology annotations
Description: The process in which 5'-adenylyl sulfate is transported across a membrane.
Identifier: GO:1902558
Synonyms: adenosine 5'-phosphosulfate transmembrane transport
Parent terms: is a purine ribonucleotide transport; is a adenine nucleotide transport; is a sulfur compound transport; is a purine-containing compound transmembrane transport; is a nucleotide transmembrane transport
Aspect: biological process
Evidence codes: IDA direct assay

Genes annotated directly (2):
- Slc35b2 (solute carrier family 35, member B2): involved in, IDA PMID:20011239
- Slc35b3 (solute carrier family 35, member B3): involved in, IDA PMID:20011239
